# 16138077-Table5

Organism: Homo sapiens
Source: Harmonizome dataset GeneSigDB Published Gene Signatures
Set type: PubMedID
Association: gene-PubMedID associations by PubMedID of publication reporting gene signature
Measurement: association by data aggregation

Genes (16):
- POLA1 (DNA polymerase alpha 1, catalytic subunit)
- CIDEB (cell death inducing DFFA like effector b)
- CDKN1A (cyclin dependent kinase inhibitor 1A)
- ETS2 (ETS proto-oncogene 2, transcription factor)
- PRIM1 (DNA primase subunit 1)
- BNIP3 (BCL2 interacting protein 3)
- CDC6 (cell division cycle 6)
- SKP2 (S-phase kinase associated protein 2)
- BCL2L11 (BCL2 like 11)
- GSN (gelsolin)
- CCNE1 (cyclin E1)
- BTG1 (BTG anti-proliferation factor 1)
- COL18A1 (collagen type XVIII alpha 1 chain)
- MYBL2 (MYB proto-oncogene like 2)
- BAG3 (BAG cochaperone 3)
- DAPK1 (death associated protein kinase 1)

Study: PMID:16138077
Link: http://genesigdb.org/genesigdb/signaturedetail.jsp?signatureId=16138077-Table5
